Organism: Escherichia coli K-12
Source: Gene Ontology annotations
Aspect: biological process
Evidence codes: IBA biological aspect of ancestor; IEA electronic annotation; IMP mutant phenotype

Genes annotated directly (1):
- fadE (acyl-CoA dehydrogenase): acts upstream of or within, IMP PMID:12057976 | involved in, IEA; IBA

Genes annotated directly: involved in, IBA (5):
fixB ydiR ydiO ygcQ caiA

GO term: fatty acid beta-oxidation using acyl-CoA dehydrogenase
A fatty acid beta-oxidation pathway in which the initial step of each oxidation cycle, which converts an acyl-CoA to a trans-2-enoyl-CoA, is catalyzed by acyl-CoA dehydrogenase; the electrons removed by oxidation pass through the respiratory chain to oxygen and leave H2O as the product. Fatty acid beta-oxidation begins with the addition of coenzyme A to a fatty acid, and ends when only two or three carbons remain (as acetyl-CoA or propionyl-CoA respectively).
Identifier: GO:0033539
Parent terms: is a fatty acid beta-oxidation
